Relations of Homo sapiens NUTM2F in curated interaction databases, through Pathway Commons

NUTM2F interacts with ACTC1 (IntAct) [PMID 35016035]; AIRIM (BioGRID) [PMID 32296183]; ALDH3A2 (IntAct) [PMID 35016035]; ANKS1A (BioGRID) [PMID 32296183]; ANXA1 (IntAct) [PMID 35016035]; APEH (IntAct) [PMID 35016035]; ARL2 (IntAct) [PMID 35016035]; ATXN1L (BioGRID) [PMID 32296183]; BAIAP2L1 (IntAct) [PMID 35016035]; CAT (IntAct) [PMID 35016035]; DCK (IntAct) [PMID 35016035]; DHX9 (IntAct) [PMID 35016035]; DNAJC3 (IntAct) [PMID 35016035]; EP300 (IntAct) [PMID 35016035]; FADD (BioGRID) [PMID 32296183]; FSCN1 (IntAct) [PMID 35016035]; GOT1 (IntAct) [PMID 35016035]; GRB2 (BioGRID) [PMID 25416956, 32296183]; HGS (BioGRID) [PMID 32296183]; HSPA2 (IntAct) [PMID 35016035]; IRF6 (IntAct) [PMID 35016035]; KIF11 (IntAct) [PMID 35016035]; LENG8 (BioGRID) [PMID 32296183]; LSS (IntAct) [PMID 35016035]; MAGED2 (IntAct) [PMID 35016035].
NUTM2F interacts with MORN4 (BioGRID) [PMID 25416956, 32296183]; NCK1 (BioGRID) [PMID 26871637]; NCK2 (BioGRID) [PMID 32296183]; NFYC (BioGRID) [PMID 32296183]; NUDT5 (IntAct) [PMID 35016035]; OSTF1 (BioGRID) [PMID 32296183]; PNMA2 (IntAct) [PMID 35016035]; PRPF18 (BioGRID) [PMID 32296183]; RAD23A (BioGRID) [PMID 32296183]; RBM47 (BioGRID) [PMID 32296183]; RPS3A (IntAct) [PMID 35016035]; SH3GL1 (BioGRID) [PMID 32296183]; SH3RF1 (BioGRID) [PMID 32296183]; SLFN11 (IntAct) [PMID 35016035]; SNRPG (IntAct) [PMID 35016035]; SPIN1 (IntAct) [PMID 35016035]; VPS37C (BioGRID) [PMID 32296183]; ZMYND10 (BioGRID) [PMID 32296183]; ZNF148 (IntAct/BioGRID) [PMID 25416956, 31515488, 32296183].